Ebola virus - Mayinga, Zaire, 1976 polymerase complex protein (gene: VP30)
Homo sapiens, Enrichr library Virus-Host PPI P-HIPSTer 2020

Set type: human proteins that interact, or are predicted to interact, with a virus or viral protein
Resource: http://phipster.org/

Genes (16):
ATM, CDK2, CSNK2A1, ESR1, GRB2, HSPA4, NEDD8, SFN, SRC, STAT3, YWHAB, YWHAE, YWHAG, YWHAH, YWHAQ, YWHAZ
